# positive regulation of hydrogen sulfide biosynthetic process

Organism: Rattus norvegicus
Source: Gene Ontology annotations
Aspect: biological process
Evidence codes: IEA electronic annotation; ISO sequence orthology

Any process that activates or increases the frequency, rate or extent of hydrogen sulfide biosynthetic process.

Genes annotated directly (1):
- Sp1 (Sp1 transcription factor): involved in, IEA; ISO

Identifier: GO:1904828
Synonyms: positive regulation of hydrogen sulfide anabolism; positive regulation of hydrogen sulfide biosynthesis; positive regulation of hydrogen sulfide formation; positive regulation of hydrogen sulfide synthesis; positive regulation of hydrogen sulphide biosynthesis; positive regulation of hydrogen sulphide biosynthetic process
Parent terms: is a positive regulation of biosynthetic process; is a regulation of hydrogen sulfide biosynthetic process
Regulates: positively regulates hydrogen sulfide biosynthetic process
